Organism: Rattus norvegicus
Source: Gene Ontology annotations
Aspect: cellular component
Evidence codes: IBA biological aspect of ancestor; IDA direct assay; IEA electronic annotation; ISO sequence orthology; ISS sequence or structural similarity

Genes annotated directly (14):
- Lamp2: is active in, IBA | located in, IEA; ISO
- Atg16l1 (autophagy related 16-like 1): is active in, IBA; ISO | located in, IEA; ISO
- Rpn2 (ribophorin II): located in, IDA PMID:2351689
- Tecpr1 (tectonin beta-propeller repeat containing 1): is active in, IBA | located in, ISS; IEA; ISO
- Wdr81 (WD repeat domain 81): located in, ISS; IEA; ISO
- Stx17 (syntaxin 17): is active in, IBA | located in, ISS; IEA; ISO
- Map1lc3a (microtubule-associated protein 1 light chain 3 alpha): is active in, IBA | located in, IDA PMID:16300744; IDA PMID:16420522; IDA PMID:19337031; IEA; 1 more
- Irgm (immunity-related GTPase M): is active in, ISO | located in, IEA
- Vmp1: located in, IDA PMID:17940279
- Gabarap (GABA type A receptor-associated protein): is active in, IBA | located in, IEA; ISO
- Atg4b (autophagy related 4B, cysteine peptidase): is active in, ISO
- Gabarapl2 (GABA type A receptor associated protein like 2): is active in, IBA | located in, ISO
- Map1lc3b (microtubule-associated protein 1 light chain 3 beta): is active in, IBA; ISO | located in, IDA PMID:15169837; IDA PMID:16300744; IEA; ISO
- Rubcnl (rubicon like autophagy enhancer): is active in, IBA | located in, IEA; ISO

Genes annotated directly: located in, IEA; ISO (17):
- Wdfy3 (WD repeat and FYVE domain containing 3)
- Rab2b (RAB2B, member RAS oncogene family)
- Sh3glb1 (SH3 domain -containing GRB2-like endophilin B1)
- Uvrag (UV radiation resistance associated)
- Rab24 (RAB24, member RAS oncogene family)
- Chmp6 (charged multivesicular body protein 6)
- Rab30 (RAB30, member RAS oncogene family)
- Prkd1 (protein kinase D1)
- Rb1cc1 (RB1-inducible coiled-coil 1)
- Chmp5 (charged multivesicular body protein 5)
- Mxd3 (Max dimerization protein 3)
- Chmp3 (charged multivesicular body protein 3)
- Jmy (junction mediating and regulatory protein, p53 cofactor)
- Wipi1 (WD repeat domain, phosphoinositide interacting 1)
- Chmp7 (charged multivesicular body protein 7)
- Rab2a (RAB2A, member RAS oncogene family)
- Chmp1a (charged multivesicular body protein 1A)

Genes annotated directly: located in, ISO (11):
Chmp4b Tex264 Chmp4c Ube2m Entpd4 Wipi2 Chmp2b Lamp1 Chmp1b Ulk1 Chmp2a

Genes annotated directly: located in, IEA (8):
- Atp13a2 (ATPase cation transporting 13A2)
- Atp6ap2 (ATPase H+ transporting accessory protein 2)
- Calcoco2 (calcium binding and coiled-coil domain 2)
- Rab7a (RAB7A, member RAS oncogene family)
- Snap29 (synaptosome associated protein 29)
- Sting1 (stimulator of interferon response cGAMP interactor 1)
- Tm9sf1 (transmembrane 9 superfamily member 1)
- Tmem150b (transmembrane protein 150B)

Genes annotated directly: is active in, IBA (4):
Ykt6, Gabarapl1, LOC134484162, Atg12

Shown not to apply (1):
- Atg9a (autophagy related 9A): located in, ISO

GO term: autophagosome membrane
The lipid bilayer surrounding an autophagosome, a double-membrane-bounded vesicle in which endogenous cellular material is sequestered.
Identifier: GO:0000421
Synonyms: autophagic vacuole membrane
Parent terms: is a vacuolar membrane; part of autophagosome
Child terms with annotated genes: amphisome membrane (11)
